microRNA set: ADAMTS17
Species: Homo sapiens
Database: miEAA, miRTarBase mature

microRNAs (39):
- hsa-miR-3613-3p
- hsa-miR-543
- hsa-miR-1912-3p
- hsa-miR-5571-3p
- hsa-miR-616-5p
- hsa-miR-6760-5p
- hsa-miR-372-5p
- hsa-miR-3142
- hsa-miR-3120-5p
- hsa-miR-6510-3p
- hsa-miR-7-5p
- hsa-miR-373-5p
- hsa-miR-6127
- hsa-miR-371b-5p
- hsa-miR-6130
- hsa-miR-5691
- hsa-miR-6793-3p
- hsa-miR-6133
- hsa-miR-3664-5p
- hsa-miR-1301-5p
- hsa-miR-196a-3p
- hsa-miR-939-3p
- hsa-miR-6129
- hsa-miR-5683
- hsa-miR-432-5p
- hsa-miR-4510
- hsa-miR-4522
- hsa-miR-6502-5p
- hsa-miR-6875-3p
- hsa-miR-1295b-5p
- hsa-miR-2355-5p
- hsa-miR-371a-5p
- hsa-miR-139-5p
- hsa-miR-6888-3p
- hsa-miR-6805-3p
- hsa-miR-3621
- hsa-miR-661
- hsa-miR-6873-5p
- hsa-miR-1245b-5p
